Primitive Streak cell:Primitive Streak
Homo sapiens, Enrichr library CellMarker Augmented 2021

Set type: marker genes of a cell type
Resource: http://biocc.hrbmu.edu.cn/CellMarker/

Genes (98):
ACVR2B ARHGEF39 AUNIP BIRC5 CCDC150 CCNF CER1 CHAF1B CHEK1 CHRNA5 CHRNB4 CLDN6 CLSPN COL2A1 CRIPTO CTSV DFFA DLL3 DPPA2 DPPA4 DPYSL5 DRAXIN FBN3 FGF4 FOXB1
FOXI3 FSD1 GBX2 GDF3 GINS1 GINS2 GINS4 GJC1 GNG4 GPR50 GRM4 GTSE1 HDAC2 HELLS HJURP HMGA2 IGDCC3 IGF2BP1 IGF2BP3 KIF18B LHX1 LIN28A LIN28B MAD2L1 MAP3K15
MAST1 MCM10 MED15P9 MIXL1 MSI1 NANOG NASP NR6A1 ORC6 OTX2 PAX2 PHF21B PIF1 PLEKHG4B POU5F1 PRR11 PRR35 RIPPLY3 RND2 RNFT2 SALL3 SALL4 SGO1 SKA1 SKIDA1
SLC7A3 SNRPD1 SOX3 SPC24 SPC25 SPMIP5 SPSB4 STMN1 TRIM71 UNCX VASH2 VRTN WNT8A XRCC2 ZFP42 ZIC2 ZIC3 ZIC5 ZNF114 ZNF286B ZNF620 ZNF695 ZSCAN10
